Organism: Rattus norvegicus
Source: Gene Ontology annotations
Aspect: cellular component
Evidence codes: IDA direct assay; IEA electronic annotation; ISO sequence orthology; ISS sequence or structural similarity

Genes annotated directly (6):
- Adgrv1 (adhesion G protein-coupled receptor V1): located in, ISO
- Anks4b (ankyrin repeat and sterile alpha motif domain containing 4B): is active in, IEA; ISO
- Myo7b (myosin VIIb): is active in, ISO
- Pdzd7 (PDZ domain containing 7): located in, IEA; ISO
- Ush2a (usherin): is active in, ISO | located in, ISO | part of, ISS
- Whrn (whirlin): located in, IDA PMID:23055499; ISS; IEA; ISO

Further genes annotated to more specific terms (2):
- Ush1c (USH1 protein network component harmonin)
- Vezt (vezatin, adherens junctions transmembrane protein)

GO term: stereocilia ankle link
A stereocilia coupling link that is composed of a fine filament present in developing stereocilia that couples the bases of individual stereocilia to one another. They are not present in mature stereocilia.
Identifier: GO:0002141
Parent terms: is a stereocilia coupling link
Child terms with annotated genes: stereocilia ankle link complex (6)
